metolazone pharmacodynamics pathway
Homo sapiens, Rat Genome Database Pathway Ontology annotations

The pathway of metolazone-target interaction and of the biochemical or physiological responses to drug. The drug blocks the sodium-chloride symporter and is used in the treatment of hypertension and congestive heart failure. Genetic variations can cause differences in the response of the organism to the drug.

Identifier: PW:0001927
Parent terms: is a metolazone drug pathway
Evidence codes: EXP inferred from experiment

Genes annotated directly: EXP from SMPDB (34):
SCNN1D, SLC1A1, AQP2, SLC38A4, ATP1A1, ATP1A3, SCNN1B, SCNN1G, ATP1A2, SLC7A7, ATP1B1, SLC3A1, SLC7A5, SCNN1A, CLCNKA, SLC14A2, ATP1B2, SLC6A20, SLC12A1, SLC3A2, AQP3, SLC22A2, NR3C2, SLC12A6, AQP1,
ATP1B3, SLC22A6, SLC7A6, SLC7A8, SLC12A3, FXYD2, ATP1A4, ATP1B4, SLC7A9
